Disease: methylmalonic aciduria due to methylmalonyl-CoA mutase deficiency
Species: Homo sapiens
Database: Rat Genome Database disease ontology annotations
Description: A methylmalonic acidemia characterized by accumulation of methylmalonic acid in the blood that is unresponsive to vitamn B12 therapy and that has material basis in mutation in the MUT gene on chromosome 6p12.3.
Identifier: DOID:0060740
Synonyms: MAMM; methylmalonic acidemia due to methylmalonyl-CoA mutase deficiency; MMA due to MCM Deficiency; vitamin B12-unresponsive methylmalonic aciduria
Parent terms: is a methylmalonic acidemia
Evidence codes: EXP inferred from experiment; IAGP association of genotype and phenotype; ISO sequence orthology; ISS sequence or structural similarity

Genes annotated directly (3):
- MAN2B1 (mannosidase alpha class 2B member 1): IAGP from ClinVar
- MMUT (methylmalonyl-CoA mutase): EXP from CTD; IAGP from ClinVar; IAGP from OMIM; 36 more | treatment, ISO PMID:19861951
- PEX16 (peroxisomal biogenesis factor 16): IAGP from ClinVar PMID:25741868
